# Van Buchem disease

Organism: Homo sapiens
Source: DisGeNET, all sources
Class: Disease or Syndrome

Score 0.3 or more (17):
SOST LRP5 BCL2 COL2A1 COL9A1 COL11A1 FLNA FLT1 GLB1 HSPG2 KDR TRAPPC2 VEGFA CHST3 ADAMTSL2 DLL3 TRPV4

Score below 0.1, mostly text-mined (7):
COX8A, MEOX1, THRA, NR1D1, DKK1, KREMEN1, POLR3GL

UMLS: C0432272
